Gene list: EPI-2589-1 (RPA1)
Species: Homo sapiens
Database: Harmonizome dataset NURSA Protein Complexes
Set type: protein complex
Association: protein-protein complex associations by identification of protein in complex recovered using IP-MS
Measurement: protein complex by immuno-precipitation followed by mass spectrometry

Genes (257):
ABCA13, ACTG1, ACTG2, ACTL6A, ACTR5, AFF1, AGTPBP1, ANAPC1, ANAPC10, ANAPC16, ANAPC2, ANAPC4, ANAPC5, ANAPC7, ARHGAP27, ATP5F1B, ATXN7, BACC1, BAG4, BAZ1B, BLM, BUB3, CCAR2, CD1E, CDC16,
CDC20, CDC23, CDC27, CDC5L, CDK7, CDK9, CLPX, CRMP1, CSNK2A1, DARS1, DCAF1, DDB1, DDX21, DDX39A, DHX9, DKC1, DMAP1, DOCK9, DSP, EBNA1BP2, EEF1A1, EEF1A2, EEF1B2, EEF1G, EIF4B,
EIF6, ELL2, ENO1, EPS15L1, EXOSC10, EXOSC2, EXOSC4, EXOSC6, FIP1L1, FKBP4, FLII, FSAF1, FZR1, GAPDH, GATAD2B, GRHL3, GTF2I, GTF3C1, GTF3C4, H1-10, H1-2, H1-6, H2BC10, HEATR1, HIP1R,
HLTF, HNRNPA1, HNRNPC, HNRNPCL1, HNRNPF, HNRNPM, HNRNPR, HNRNPU, HP1BP3, HSP90AA1, HSP90AB1, HSPA1B, HSPA1L, HSPA2, HSPA5, HSPA6, HSPA8, HSPA9, HSPB1, IGFALS, ILF2, ILF3, INO80, INO80E, ITSN2,
KAT2A, KCTD20, KIFC1, KLHL7, LARS1, LDB1, LDHA, LIG3, LMNA, LRRFIP2, LUC7L3, LYAR, MAP3K1, MAP3K11, MAST2, MAU2, MDC1, MFN2, MLLT1, MSH2, MSH3, MTREX, NAT10, NEK2, NFRKB,
NFX1, NIPBL, NOL11, NOLC1, NOP2, NPM1, NUCLEOLIN, NUMA1, NXF1, OSBPL10, OSBPL11, OSBPL9, PBRM1, PLA2G6, POLR1A, POLR1B, POLR1C, POLR1E, POLR1F, POLR1G, POLR2E, PRDX1, PRKDC, PRPF19, PRPF38B,
PRRC2A, PSME3, PUF60, PWWP3B, RAD50, RBM39, RBMX, RCN1, RFC1, RFC2, RFC3, RFC4, RFC5, RPA1, RPA2, RPA3, RPL10, RPL10A, RPL11, RPL13, RPL13A, RPL15, RPL17, RPL18, RPL18A,
RPL19, RPL21, RPL29, RPL3, RPL4, RPL5, RPL6, RPL7, RPL7A, RPL8, RPLP0, RPS13, RPS14, RPS2, RPS3, RPS3A, RPS4X, RPS4Y1, RPS5, RPS6, RPS8, RPS9, RPSA, RRM2, RUVBL1,
RUVBL2, SCAF11, SGF29, SH3KBP1, SLTM, SMARCA4, SMARCA5, SNRPA1, SNX9, SRPK1, SRRT, SSBP3, SSBP4, SSRP1, STRBP, SWT1, SYMPK, SYNE1, TADA1, TADA2B, TADA3, TAF10, TAF5L, TAF6L, TAF9,
TAF9B, TBC1D22B, TCOF1, THSD1, TOP2A, TOP2B, TPX2, TRIM21, TRRAP, TUBA1C, TUBA3E, TUBB, TUBB2A, TUBB4B, TUBB6, TUBB7P, U2AF1, U2AF2, UBA1, UBA52, UBQLN4, UBTF, USP9X, UTP15, WDR5,
WDR82, XRCC5, XRCC6, ZCCHC8, ZFP91, ZFR, ZNF292
